# Caliciviridae Infections

Organism: Rattus norvegicus
Source: Rat Genome Database disease ontology annotations
Evidence codes: ISO sequence orthology

Virus diseases caused by CALICIVIRIDAE. They include HEPATITIS E; VESICULAR EXANTHEMA OF SWINE; acute respiratory infections in felines, rabbit hemorrhagic disease, and some cases of gastroenteritis in humans.

Genes annotated directly (1):
- Fut2 (fucosyltransferase 2): ISO from CTD PMID:12692541

Identifier: DOID:9006923
Synonyms: Caliciviridae Infection; Caliciviridae infectious disease; Calicivirus Infection
Parent terms: is a RNA Virus Infections
